Transcription factor: LHX4 (LIM homeobox 4)
Species: Homo sapiens
Database: ChEA3 tissue library, innate immunity
Content: genes co-expressed with the factor in samples of this tissue

Co-expressed genes (300):
RPS7P7, TRAF6, EIF5AP2, RP11-673D15.7, PLS1, RPL23AP37, MLYCD, ITGAL, RP11-6L6.2, RP11-216N14.7, ATP2A1, TRAJ31, RP11-355O1.7, ZNF142, RAF1, ILDR1, RP11-567M21.3, RP11-468E2.6, GINS3, C6orf163, TCEA1P4, SAMD11P1, RP11-950K24.2, RP11-93O14.1, RP1-207H1.2,
MTCO2P33, ELOCP20, RP11-1360M22.2, AC104978.1, ADAM6, RP11-810K23.6, ELOCP28, PSD4, RAD1P2, RP5-828K20.1, ENPP7P6, ZNF962P, TNPO1P3, RPL21P106, LMAN1L, RPS26P47, TNPO1P2, TBX21, CD96, PRF1, RP11-58K22.2, AP002884.2, STKLD1, RP4-535B20.2, ATP5MGP3,
RP11-894J14.5, CENPC, DNAH8, NUCLEOLINP1, IL3, LRTM3, ZNF488, EXOSC10, ZNF683, UBA52P5, TRAF6P1, CCNP, IGKV4-1, RP11-493L12.6, RP11-466F5.6, ZNF417, WARS2, CENPCP1, ZNF355P, AC098614.2, KLF2P2, H4C16, RNPC3, SLC35F4, RP11-3D23.1,
IGHJ2, FANCC, RNF6, RP11-369K16.1, CBLN4, ZNF812P, DAOA, RPL23AP74, RPL32P3, RP11-123C21.2, GAPDHP42, SEL1L2, TRBJ1-6, SLAMF6, AC073072.1, RP11-643G16.4, TNFRSF9, POLH, CCT8P1, RP11-1217F2.1, CALHM1, LAT, PPP1R2P1, C2orf42, GORASP1,
NTAN1P2, RPL5P5, UVSSA, MUC15, SYNE3, CCDC88C, RRN3P2, CGA, PWWP2A, GINS4, ECD, TAF9BP1, BTBD18, LINC00933, PTCD2, RAC2, USP4, PIN4P1, GUSBP5, ABCD2, LGR6, ICOS, PSORS1C1, METTL21EP, HYAL4,
TTLL10, WDR53, RP11-386I23.1, POC5, GRAP2, RP5-994D16.12, OGG1, CLCA4, CYP2F1, FCRL5, RPS16P5, RP11-553N16.1, AC006042.8, DUSP18, ZBTB8OSP2, CTC-421K24.1, PRKXP1, ACP3, RFLNB, SACK1D, PIWIL1, ZBED2, RAET1G, NRBF2P5, YY1P1,
MCTS2, KCNRG, ARHGEF1, INTS8, RP11-571F15.2, RPS10P14, TIGIT, IGHV4-34, SPDYE2, CRIPTOP6, RPS11P7, RP11-618P13.1, AC018463.4, CTB-133G6.1, MLXIPL, ABC7-42418200C9.1, AQR, AC024937.6, RP11-244E17.1, TAOK3, POLG2, BAG5, CARNS1, AC007790.4, GS1-259H13.7,
RPS18P9, PPIP5K1, MKRN2OS, ADRB3, APOOP5, NDUFA3P2, SNRPCP19, CCDC138, DNAJC5G, GOLGA2P6, RP11-777B9.4, AC005077.8, TRBJ1-1, OFD1P5Y, CES2, DET1, SLC30A3, TRAV34, RP11-856M7.8, RP11-63N3.2, RP11-252A24.2, PRAMEF20, NUTF2P5, GZMH, SLC25A39P2,
TRAJ39, AC139712.2, AC079305.5, NPM1P17, POC1B, MEIKIN, GNL3L, TRAV26-2, RPL26P35, TRAJ37, CTD-2561J22.1, DUXAP9, GPR149, AEBP2, SLC25A21, ACAD10, C11orf65, TRAT1, C16orf78, HERC2P7, TRIM60, SRP54-AS1, CRTAM, SLCO4C1, MTO1,
RP11-417N10.5, EEF1DP2, DLX3, RP11-505K9.4, MBNL1, RPSAP10, BTBD6P1, NPM1P19, LAX1, FAM86KP, SCN7A, YAE1, AC005154.7, TAS2R64P, AC092798.2, TRBJ1-3, WDR82P1, DNAH1, AF111168.1, FOXP3, STAC2, ATP5F1CP1, TSSK6, ZFC3H1, EPN3,
SEPTIN14P8, EXOG, RP11-334E6.2, CPB1, WNT9B, RBPMS2, BLK, HMX3, KRT3, ZNF695, RP11-327P2.7, DGLUCY, RP11-99A14.1, RP11-302B13.5, RP11-1G11.2, DOCK5, XXBAC-BPG181B23.6, FCRLA, REDIC1, NR2E3, RBM41, NKG7, RPS20P4, SDHAP3, ZCCHC2,
VANGL1, UBE2V1, PHACTR2P1, SEPTIN14P19, LBX2, MYH14, EVI2B, RP11-252P18.1, ZNF814, GABRR3, KCNH4, ERVFRD-3, CPNE6, CDC123, CRABP2, G6PC1, DHX37, MTND4LP14, PMS2P2, GJB6, MED12L, MTND2P2, LRRFIP1P1, GGT7, HASPIN
